Gene set: HDQ-P1
Species: Homo sapiens
Database: Harmonizome dataset COSMIC Cell Line Gene CNV Profiles
Description: cell line derived from breast (Cancer Cell Line Encyclopedia)
Set type: cell line
Association: gene-cell line associations by copy number variation of gene across cell lines
Measurement: copy number variation by microarray

High copy number (54):
LINC00668, LAMA1, LRRC30, PTPRM, SHANK2-AS3, MIR3664, CARD6, TTC33, LOC100506548, SNORD72, RPL37, PRKAA1, PTGER4, MROH2B, PLCXD3, C7, C6, CCL28, OXCT1, RIMOC1, LOC648987, FBXO4, ANXA2R, LOC100132356, HMGCS1,
LOC153684, GHR, ZBTB35, LOC100506639, MRPS30, PAIP1, SELENOP, TMEM267, CCDC152, C5orf34, FGF10, HCN1, NNT, LOC340107, CTTN, L3MBTL4, MIR4317, ARHGAP28, SNORD5, SHANK2-AS1, LSP1P3, PRDM9, CDH10, PMCHL1, CDH9,
SHANK2, CDH12, CDH18, GUSBP1

Low copy number (265):
CSNK1G1, ZNF609, PPIB, TRIP4, PCLAF, MTRNR2L10, APEX2, MIR4536-1, PAGE5, USP51, ALAS2, PAGE3, KLF8, UBQLN2, MAGEH1, TRO, UQCRBP1, FOXR2, PAGE2B, PFKFB1, VCF2, PAGE2, PPP1R2C, PYGB, ENTPD6,
NINL, ABHD12, GINS1, ZNF337, NANP, LOC284798, FAM182B, APMAP, CST7, VSX1, ACSS1, LOC100134868, MIR663A, NCOR1P1, FAM182A, SLC25A10, MRPL12, RANBP17, HGS, TLX3, NOTUM, SIRT7, PCYT2, PYCR1, P4HB,
MAFG, ALYREF, NPB, MYADML2, ARHGDIA, MCRIP1, PPP1R27, ANAPC11, MAFG-AS1, GCGR, RHD, SYNDIG1, RFNG, GPS1, LRRC45, STRA13, ASPSCR1, DCXR, DUS1L, RAC3, UGT2B28, PCDHA9, SSX1, SSX4B, SSX9P,
FTSJ1, SSX3, SLC38A5, ARHGEF9, SSX5, ZXDB, ZNF41, CFP, ARAF, EBP, TIMP1, GAGE1, GAGE4, GAGE12D, GAGE12J, NDUFB11, MAGED1, ELK1, SNORA11C, ZNF157, GAGE12F, RGN, ZXDA, PORCN, CENPVL1,
ZNF81, SYN1, GSPT2, GAGE8, MIR4769, GAGE13, GAGE2C, GAGE2B, TBC1D25, GAGE2E, GAGE2D, GAGE2A, FAAH2, MIRLET7F2, GNL3L, SMC1A, HSD17B10, RIBC1, MIR98, ZNF182, PQBP1, RRAGB, CACNA1F, USP27X-DT, LOC100132831,
MAGED2, USP27X, CDK16, CXXC1P1, GATA1, ATP6AP2, PRICKLE3, PCSK1N, RBM3, CXorf38, PIM2, DDX3X, SLC35A2, PLP2, MIR222, ERAS, TIMM17B, RBM10, MAGIX, MED14, PPP1R3F, CCDC22, LOC392452, WDR13, GPKOW,
FAM47B, NYX, UBA1, INE1, USP11, FOXP3, MAGED4B, PAGE4, MIR221, PAGE1, GAGE10, UXT, WDR45, SYP, PRAF2, ITIH6, MPC1L, HDAC6, SNORA11, TSPYL2, SPIN2B, GPR173, SPIN2A, XAGE1B, XAGE2,
HUWE1, FGD1, FAM156B, SSX8P, TSR2, SSX7, XAGE3, MIR500B, SSX2B, MIR502, MIR660, BMP15, DYNLT3, MIR188, GLOD5, OTUD5, SPANXN5, MIR500A, LINC01545, KRABD4, GRIPAP1, SRPX, CCDC120, TFE3, CFAP47,
KCND1, USP9X, TSPAN7, CHST7, MID1IP1, SSX2, ZNF674, XAGE5, DGKK, SYTL5, RPGR, WAS, MIR532, MAGEB16, NUDT11, ZNF674-AS1, MIR501, AKAP4, CLCN5, CCNB3, RB1-DT, MIR362, NUDT10, SUV39H1, SPIN3,
FAM156A, IQSEC2, PRRG1, LANCL3, KDM5C, GPR34, NDP, MAGED4, RP2, TMEM47, GPR82, SLC9A7, OTC, XK, SHROOM4, CYBB, SNORA11D, BCOR, FUNDC1, MAOA, FTHL18P, SPACA5, VCX2, ZNF630, SSX6P,
EFHC2, MIR651, PHF8, WNK3, FAM120C, MAOB, CASK, PNPLA4, DUSP21, FAM47C, DIPK2B, KDM6A, RB1, CCSER1, DMD
